Organism: Homo sapiens
Source: miEAA, miRTarBase mature

microRNAs (60):
hsa-miR-6813-3p hsa-miR-4534 hsa-miR-106b-5p hsa-miR-520b-3p hsa-miR-6778-3p hsa-miR-520f-3p hsa-miR-2355-5p hsa-miR-372-3p hsa-miR-556-3p hsa-miR-6821-3p hsa-miR-6790-3p hsa-miR-520d-3p hsa-miR-20b-5p hsa-miR-588 hsa-miR-302e hsa-miR-6878-3p hsa-miR-1247-3p hsa-miR-17-5p hsa-miR-378a-5p hsa-miR-548az-5p hsa-miR-302c-3p hsa-miR-302d-3p hsa-miR-4653-3p hsa-miR-4757-5p hsa-miR-4781-3p
hsa-miR-93-5p hsa-miR-1224-3p hsa-miR-6514-5p hsa-miR-3679-3p hsa-miR-6747-3p hsa-miR-373-3p hsa-miR-3613-3p hsa-miR-433-3p hsa-miR-6744-3p hsa-miR-4716-5p hsa-miR-4722-3p hsa-miR-150-5p hsa-miR-4454 hsa-miR-3187-3p hsa-miR-302a-3p hsa-miR-212-5p hsa-miR-302b-3p hsa-miR-526b-3p hsa-miR-8082 hsa-miR-520c-3p hsa-miR-519d-3p hsa-miR-20a-5p hsa-miR-4668-5p hsa-miR-6727-3p hsa-miR-520a-3p
hsa-miR-520e-3p hsa-miR-186-3p hsa-miR-106a-5p hsa-miR-4701-5p hsa-miR-4435 hsa-miR-548t-5p hsa-miR-3926 hsa-miR-1976 hsa-miR-548s hsa-miR-4279

microRNA set: TM4SF5
